Relations of Homo sapiens TRIM41 in curated interaction databases, through Pathway Commons

TRIM41 interacts with ABT1 (BioGRID) [PMID 33961781]; AEN (IntAct/BioGRID) [PMID 25416956]; AGO4 (BioGRID) [PMID 33961781]; AHCYL1 (BioGRID) [PMID 33961781]; AKTIP (IntAct/BioGRID) [PMID 19549727]; ALPK2 (BioGRID) [PMID 33961781]; ANKHD1 (IntAct/BioGRID) [PMID 28514442]; ANKRD17 (IntAct/BioGRID) [PMID 28514442]; ANKRD23 (IntAct/BioGRID) [PMID 32296183]; ANKRD28 (IntAct/BioGRID) [PMID 24255178]; AP1M1 (IntAct/BioGRID) [PMID 32296183]; APBA2 (IntAct/BioGRID) [PMID 28514442]; APP (BioGRID) [PMID 21244100, 21832049]; AQP1 (IntAct/BioGRID) [PMID 32296183]; BIVM (IntAct/BioGRID) [PMID 32296183]; BPIFB1 (BioGRID) [PMID 33961781]; BRAP (IntAct/BioGRID) [PMID 22493164]; BYSL (IntAct/BioGRID) [PMID 32296183]; C3orf49 (BioGRID) [PMID 33961781]; C8orf33 (IntAct/BioGRID) [PMID 32296183]; CARD10 (IntAct/BioGRID) [PMID 32296183]; CCNL2 (IntAct/BioGRID) [PMID 32296183]; CEP128 (IntAct/BioGRID) [PMID 26638075]; CEP44 (IntAct/BioGRID) [PMID 25416956]; CGAS (BioGRID) [PMID 29760876].
TRIM41 interacts with CHD2 (IntAct/BioGRID) [PMID 21516116, 25416956]; COL1A1 (BioGRID) [PMID 33961781]; CSNK2A1 (IntAct/BioGRID) [PMID 32296183]; CSNK2A2 (IntAct/BioGRID) [PMID 25416956, 31515488, 32296183]; CST6 (BioGRID) [PMID 33961781]; CTSH (BioGRID) [PMID 33961781]; CTSV (BioGRID) [PMID 33961781]; CUL3 (BioGRID) [PMID 35563538]; DCAF15 (BioGRID) [PMID 31452512]; DCAF16 (IntAct/BioGRID) [PMID 28514442]; DDAH2 (BioGRID) [PMID 33961781]; DDX41 (BioGRID) [PMID 33373584]; DEPTOR (BioGRID) [PMID 21516116]; DICER1 (IntAct/BioGRID) [PMID 28514442]; DMD (IntAct/BioGRID) [PMID 28514442]; DVL3 (IntAct/BioGRID) [PMID 32296183]; EHHADH (IntAct/BioGRID) [PMID 25416956, 31515488, 32296183, 33961781]; EPB41L1 (BioGRID) [PMID 33961781]; ERBIN (IntAct/BioGRID) [PMID 28514442]; EZHIP (IntAct/BioGRID) [PMID 32296183]; FAM124A (IntAct/BioGRID) [PMID 25416956]; FAM161A (IntAct/BioGRID) [PMID 32296183]; FAM9A (IntAct/BioGRID) [PMID 32296183]; FARP2 (IntAct/BioGRID) [PMID 28514442, 33961781]; FLACC1 (IntAct/BioGRID) [PMID 32296183].
TRIM41 interacts with FMR1 (IntAct) [PMID 31413325]; FRA10AC1 (IntAct/BioGRID) [PMID 25416956, 31515488]; GAS8 (IntAct/BioGRID) [PMID 32296183]; GFM2 (IntAct/BioGRID) [PMID 28514442]; GGPS1 (IntAct/BioGRID) [PMID 28514442]; GLCCI1 (IntAct/BioGRID) [PMID 28514442]; GPATCH2L (IntAct/BioGRID) [PMID 25416956, 32296183]; H2AC11 (BioGRID) [PMID 33961781]; H2AC13 (BioGRID) [PMID 33961781]; H2AC15 (BioGRID) [PMID 33961781]; H2AC16 (BioGRID) [PMID 33961781]; H2AC17 (BioGRID) [PMID 33961781]; H2AC18 (BioGRID) [PMID 33961781]; H2AC19 (BioGRID) [PMID 33961781]; H2AC20 (BioGRID) [PMID 33961781]; H2AC4 (BioGRID) [PMID 33961781]; H2AC8 (BioGRID) [PMID 33961781]; H2BC1 (IntAct/BioGRID) [PMID 26186194, 28514442, 33961781]; H2BC10 (BioGRID) [PMID 33961781]; H2BC26 (BioGRID) [PMID 33961781]; H2BC4 (BioGRID) [PMID 33961781]; H2BC6 (BioGRID) [PMID 33961781]; H2BC7 (BioGRID) [PMID 33961781]; H2BC8 (BioGRID) [PMID 33961781]; HMGCS1 (BioGRID) [PMID 19953087].
TRIM41 interacts with HNF4A (BIND) [PMID 14988562]; HNRNPH1 (BioGRID) [PMID 26760575]; HSP90AA1 (BioGRID) [PMID 22939624]; HSP90AB1 (IntAct) [PMID 22939624]; IKBKG (IntAct/BioGRID) [PMID 20098747]; JRK (IntAct/BioGRID) [PMID 32296183]; KATNBL1 (IntAct/BioGRID) [PMID 32296183]; KIAA0232 (IntAct/BioGRID) [PMID 28514442]; KIF14 (BioGRID) [PMID 31586073]; KIFC3 (IntAct/BioGRID) [PMID 25416956]; KLHL9 (BioGRID) [PMID 33961781]; KLK7 (BioGRID) [PMID 33961781]; KRTAP10-8 (IntAct/BioGRID) [PMID 32296183]; KRTAP10-9 (IntAct/BioGRID) [PMID 25416956]; LRRC1 (BioGRID) [PMID 33961781]; MAGEA1 (BioGRID) [PMID 25590999]; MAGEH1 (IntAct/BioGRID) [PMID 25416956]; MAP1LC3A (IntAct) [PMID 20562859]; MCRS1 (IntAct/BioGRID) [PMID 32296183]; MEOX1 (IntAct/BioGRID) [PMID 32296183]; MEOX2 (IntAct/BioGRID) [PMID 25416956, 32296183]; MFAP1 (IntAct/BioGRID) [PMID 32296183]; MID2 (IntAct/BioGRID) [PMID 32296183]; MOBP (IntAct/BioGRID) [PMID 32296183]; MORF4L1 (IntAct/BioGRID) [PMID 25416956, 32296183].
TRIM41 interacts with MORF4L2 (IntAct/BioGRID) [PMID 32296183]; MPP3 (IntAct/HPRD) [PMID 16169070]; NCK2 (IntAct/BioGRID) [PMID 25416956, 32296183]; NEDD4L (BioGRID) [PMID 19953087]; NOD2 (BioGRID) [PMID 27812135]; PASK (IntAct/BioGRID) [PMID 28514442]; PBX4 (IntAct/BioGRID) [PMID 32296183]; PHC2 (IntAct/BioGRID) [PMID 25416956]; PHF11 (IntAct/BioGRID) [PMID 32296183]; PHF7 (IntAct/BioGRID) [PMID 22493164]; PHKA1 (BioGRID) [PMID 33961781]; PIP5K1A (IntAct/BioGRID) [PMID 26186194, 28514442]; PIP5K1P1 (BioGRID) [PMID 33961781]; PKD1 (BioGRID) [PMID 34324862]; PLAGL2 (IntAct/BioGRID) [PMID 32296183]; PPP3R1 (BioGRID) [PMID 33961781]; PRDM14 (IntAct/BioGRID) [PMID 32296183]; PRKCA (IntAct/BioGRID) [PMID 17893151]; PRKCB (BioGRID) [PMID 17893151]; PRKCD (BioGRID) [PMID 17893151]; PRKCZ (IntAct/BioGRID) [PMID 17893151, 28514442, 33961781]; PRPF31 (IntAct/BioGRID) [PMID 25910212]; PSMG4 (IntAct/BioGRID) [PMID 28514442]; PTPN3 (IntAct/BioGRID) [PMID 32296183]; PUS7L (IntAct/BioGRID) [PMID 25416956].
TRIM41 interacts with QRICH1 (BioGRID) [PMID 33961781]; RBAK (IntAct/BioGRID) [PMID 32296183]; RECQL4 (BioGRID) [PMID 29229926]; RNF2 (BioGRID) [PMID 24457600]; RNPS1 (IntAct/BioGRID) [PMID 25416956]; RPGRIP1L (IntAct/BioGRID) [PMID 26638075]; RPL13A (BioGRID) [PMID 33961781]; RPL15 (BioGRID) [PMID 33961781]; RPL36AL (BioGRID) [PMID 33961781]; SBSN (BioGRID) [PMID 33961781]; SERPINA12 (BioGRID) [PMID 33961781]; SERPINA3 (BioGRID) [PMID 33961781]; SORBS3 (IntAct/BioGRID) [PMID 25416956]; SRP14 (BioGRID) [PMID 33961781]; SRPK2 (IntAct/BioGRID) [PMID 23602568]; STX11 (IntAct/BioGRID) [PMID 32296183]; SUV39H1 (IntAct/BioGRID) [PMID 32296183]; SYCE1 (IntAct/BioGRID) [PMID 32296183]; SYTL4 (IntAct/BioGRID) [PMID 32296183]; TARBP2 (IntAct/BioGRID) [PMID 28514442]; TBC1D26 (BioGRID) [PMID 32296183]; TCEA2 (IntAct/BioGRID) [PMID 32296183]; TCEANC (IntAct/BioGRID) [PMID 32296183]; TLE5 (IntAct/BioGRID) [PMID 25416956, 32296183]; TNNI1 (IntAct/BioGRID) [PMID 32296183].
TRIM41 interacts with TOP3B (IntAct/BioGRID) [PMID 25416956, 31515488]; TP53 (BioGRID) [PMID 36705889]; TRAIP (IntAct/BioGRID) [PMID 22493164]; TRIM17 (IntAct/BioGRID) [PMID 22493164, 32296183]; TRIM26 (IntAct/BioGRID) [PMID 22493164]; TRIM31 (BioGRID) [PMID 34650049]; TRIM4 (IntAct/BioGRID) [PMID 22493164]; TRIM52 (IntAct/BioGRID) [PMID 22493164, 33961781]; TRIM55 (IntAct/BioGRID) [PMID 31391242]; TRIM63 (IntAct/BioGRID) [PMID 31391242]; TUBA8 (BioGRID) [PMID 25416956, 32296183, 33961781]; UBE2D1 (BioGRID) [PMID 36705889]; UBE2D2 (BioGRID) [PMID 17893151]; UBE2I (IntAct/BioGRID) [PMID 19549727]; ZBTB24 (IntAct/BioGRID) [PMID 25416956, 32296183]; ZBTB26 (IntAct/BioGRID) [PMID 32296183]; ZBTB38 (IntAct/BioGRID) [PMID 25416956]; ZBTB39 (IntAct/BioGRID) [PMID 32296183]; ZBTB48 (IntAct/BioGRID) [PMID 21516116, 32296183]; ZBTB8A (IntAct/BioGRID) [PMID 16189514, 32296183]; ZBTB8B (HPRD) [PMID 16189514]; ZCCHC7 (IntAct/BioGRID) [PMID 32296183]; ZFP1 (IntAct/BioGRID) [PMID 32296183]; ZFP2 (IntAct/BioGRID) [PMID 25416956, 32296183]; ZFP64 (IntAct/BioGRID) [PMID 21516116, 25416956, 29892012].
TRIM41 interacts with ZMAT5 (IntAct/BioGRID) [PMID 32296183]; ZNF121 (IntAct/BioGRID) [PMID 32296183]; ZNF134 (IntAct/BioGRID) [PMID 32296183]; ZNF138 (IntAct/BioGRID) [PMID 25416956, 32296183]; ZNF165 (IntAct/BioGRID) [PMID 32296183]; ZNF169 (IntAct/BioGRID) [PMID 28514442]; ZNF2 (IntAct/BioGRID) [PMID 32296183]; ZNF219 (IntAct/BioGRID) [PMID 32296183]; ZNF223 (IntAct/BioGRID) [PMID 28514442, 33961781]; ZNF24 (BioGRID) [PMID 21516116]; ZNF250 (IntAct/BioGRID) [PMID 25416956, 32296183]; ZNF251 (IntAct/BioGRID) [PMID 32296183]; ZNF26 (IntAct/BioGRID) [PMID 25416956]; ZNF263 (IntAct/BioGRID/HPRD) [PMID 16189514, 28514442, 32296183, 33961781]; ZNF264 (IntAct/BioGRID) [PMID 25416956, 28514442, 32296183, 33961781]; ZNF266 (IntAct/BioGRID) [PMID 25416956]; ZNF275 (IntAct/BioGRID) [PMID 32296183]; ZNF286A (IntAct/BioGRID) [PMID 32296183]; ZNF319 (IntAct/BioGRID) [PMID 32296183]; ZNF329 (IntAct/BioGRID) [PMID 25416956, 31515488]; ZNF343 (IntAct/BioGRID) [PMID 32296183]; ZNF398 (IntAct/BioGRID) [PMID 32296183]; ZNF408 (IntAct/BioGRID) [PMID 28514442, 32296183, 33961781]; ZNF417 (IntAct/BioGRID) [PMID 25416956, 30886144, 32296183]; ZNF439 (IntAct/BioGRID) [PMID 32296183].
TRIM41 interacts with ZNF460 (IntAct/BioGRID) [PMID 32296183, 33961781]; ZNF473 (IntAct/BioGRID/HPRD) [PMID 16189514, 31515488, 32296183]; ZNF48 (IntAct/BioGRID) [PMID 32296183]; ZNF490 (IntAct/BioGRID) [PMID 25416956, 31515488, 32296183]; ZNF497 (IntAct/BioGRID) [PMID 32296183]; ZNF526 (IntAct/BioGRID) [PMID 32296183]; ZNF550 (IntAct/BioGRID) [PMID 28514442, 33961781]; ZNF552 (IntAct/BioGRID) [PMID 32296183]; ZNF562 (IntAct/BioGRID) [PMID 26186194, 28514442, 33961781]; ZNF564 (IntAct/BioGRID) [PMID 25416956]; ZNF574 (IntAct/BioGRID) [PMID 28514442, 33961781]; ZNF575 (IntAct/BioGRID) [PMID 32296183]; ZNF587 (IntAct/BioGRID) [PMID 25416956, 32296183]; ZNF629 (IntAct/BioGRID) [PMID 32296183]; ZNF648 (IntAct/BioGRID) [PMID 32296183]; ZNF653 (IntAct/BioGRID) [PMID 32296183]; ZNF655 (IntAct/BioGRID) [PMID 32296183]; ZNF669 (IntAct/BioGRID) [PMID 28514442, 33961781]; ZNF670 (IntAct/BioGRID) [PMID 25416956, 32296183]; ZNF691 (IntAct/BioGRID) [PMID 32296183]; ZNF696 (IntAct/BioGRID) [PMID 32296183]; ZNF71 (IntAct/BioGRID) [PMID 32296183]; ZNF74 (BioGRID) [PMID 33961781]; ZNF764 (IntAct/BioGRID) [PMID 28514442, 33961781]; ZNF773 (IntAct/BioGRID) [PMID 32296183].
TRIM41 interacts with ZNF780A (IntAct/BioGRID) [PMID 32296183]; ZNF784 (IntAct/BioGRID) [PMID 32296183]; ZNF785 (IntAct/BioGRID) [PMID 28514442]; ZNF792 (IntAct/BioGRID) [PMID 32296183]; ZNF835 (IntAct/BioGRID) [PMID 32296183]; ZNF837 (IntAct/BioGRID) [PMID 32296183]; ZSCAN16 (IntAct/BioGRID) [PMID 32296183]; ZSCAN21 (IntAct/BioGRID) [PMID 25416956]; ZSCAN26 (IntAct/BioGRID) [PMID 25416956].